# Leber congenital amaurosis 6

Organism: Homo sapiens
Source: Alliance of Genome Resources disease annotations
Evidence codes: IAGP association of genotype and phenotype; IEA electronic annotation

A Leber congenital amaurosis that is characterized by early photophobia, hypermetropia less than +7 diopters, and visual acuity in the range of 20/400 to count fingers and has material basis in mutation in the RPGRIP1 gene on chromosome 14q11.

Associated genes (1):
- RPGRIP1 (RPGR interacting protein 1): implicated via orthology, IEA based on Rpgrip1 (Mmu) | implicated, IAGP

Identifier: DOID:0110329
Synonyms: LCA6
Parent terms: is a autosomal recessive disease; is a Leber congenital amaurosis
